# Philanthotoxin-343

Organism: Homo sapiens
Source: Probes & Drugs

Targets (15):
- CHRNB1 (cholinergic receptor nicotinic beta 1 subunit): cellular pActivity 4.59
- CHRNG (cholinergic receptor nicotinic gamma subunit): cellular pActivity 4.59
- GRIA3 (glutamate ionotropic receptor AMPA type subunit 3): cellular pActivity 6.89
- CHRNA3 (cholinergic receptor nicotinic alpha 3 subunit): cellular pActivity 8.12
- GRIA4 (glutamate ionotropic receptor AMPA type subunit 4): cellular pActivity 6.89
- CHRNA4 (cholinergic receptor nicotinic alpha 4 subunit): cellular pActivity 7.1
- GRIN1 (glutamate ionotropic receptor NMDA type subunit 1): cellular pActivity 5.56
- GRIN2A (glutamate ionotropic receptor NMDA type subunit 2A): cellular pActivity 5.56
- GRIA2 (glutamate ionotropic receptor AMPA type subunit 2): cellular pActivity 6.89
- CHRNB2 (cholinergic receptor nicotinic beta 2 subunit): cellular pActivity 7.1
- CHRND (cholinergic receptor nicotinic delta subunit): cellular pActivity 4.59
- CHRNA1 (cholinergic receptor nicotinic alpha 1 subunit): cellular pActivity 4.59
- GRM1 (glutamate metabotropic receptor 1): cellular pActivity 7.64
- CHRNB4 (cholinergic receptor nicotinic beta 4 subunit): cellular pActivity 8.12
- GRIA1 (glutamate ionotropic receptor AMPA type subunit 1): cellular pActivity 6.89
